# Disulfiram analog 2

Organism: Homo sapiens
Source: Probes & Drugs

Targets (5):
- FAAH (fatty acid amide hydrolase): covalent
- FBP1 (fructose-bisphosphatase 1): covalent; biochemical pActivity 5.64
- REP: biochemical pActivity 5.87
- MGLL (monoglyceride lipase): covalent; biochemical pActivity 6.04
- KDM4A (lysine demethylase 4A): biochemical pActivity 5.48
